Gene set: PPP6R1
Species: Homo sapiens
Database: Harmonizome dataset NURSA Protein-Protein Interactions
Description: protein phosphatase 6, regulatory subunit 1. Protein phosphatase regulatory subunits, such as SAPS1, modulate the activity of protein phosphatase catalytic subunits by restricting substrate specificity, recruiting substrates, and determining the intracellular localization of the holoenzyme. SAPS1 is a regulatory subunit for the protein phosphatase-6 catalytic subunit (PPP6C; MIM 612725) (Stefansson and Brautigan, 2006 [PubMed 16769727]).[supplied by OMIM, Nov 2010] (NCBI Entrez Gene Database, 22870)
Link: http://www.ncbi.nlm.nih.gov/gene/22870
Set type: interacting protein
Association: protein-protein associations by co-occurrence of proteins in complexes recovered using IP-MS
Measurement: protein complex by immuno-precipitation followed by mass spectrometry

Genes (3):
- ANKRD28 (ankyrin repeat domain 28)
- PPP6C (protein phosphatase 6 catalytic subunit)
- PPP6R3 (protein phosphatase 6 regulatory subunit 3)
